Organism: Mus musculus
Source: Enrichr library TargetScan microRNA 2017
Set type: predicted targets of a microRNA
Resource: http://www.targetscan.org/

Genes (1616):
Tspan17, Sgip1, Fam120c, Tsr2, Exd2, Tram2, Bgn, Ndfip2, Prpf4b, Ptchd1, Lsr, Arhgap5, Cadm2, Ism1, Ctxn1, Tnfaip1, Soat1, Slk, Bmpr2, Hps6, Clcc1, Copb1, Tm4sf20, Rnf11, Hipk2,
Tmem80, Tmcc1, Cyb5b, Mtmr3, Tgfbr1, Slc24a2, Rest, Gpt2, Nceh1, Mphosph9, Traf5, Dazap2, Smg6, Crebzf, Dcun1d5, Calm1, Bbip1, Epm2a, Filip1, Fbxo10, Slc49a4, Spink1, Bcl2l14, Sbno1, Syngap1,
Gypa, Hcfc2, Rims2, Tmed10, Brd4, Psme3, ISY1-RAB43, Frmd7, Adgrf3, Ethe1, Map3k8, Apc, Ammecr1, Rpl36a, Sgcd, PCDH11Y, Dgcr2, Ankfy1, Kmt2a, Niban1, Mxra7, Il17rd, Usp4, Bcl11b, Fyn,
Tcp1, Fzd3, Aff2, Dync1li1, Gk5, Hccs, Slc44a5, Oga, Hint3, Ppargc1a, Ggps1, Dsp, Vamp7, Tango2, Gtpbp10, Pura, Plekhb2, Qtman, Setd7, Gda, Slc25a16, Hdac9, Sh3glb1, Gad1, Bub3, Cables2,
Ssbp2, Kcnj10, Cbx5, Exoc5, Rora, Tenm1, Hsd17b12, TMEM14B, Tfap2b, Ildr2, Khdrbs1, Kif15, Kcnip4, Pcdhgb7, Anks1, Sema3c, Hnrnpk, Zfand5, Nkain4, Klrg1, Lysmd3, Asic5, Sos2, Shisa9, Sh3pxd2b,
Zfp667, Tyw2, Ugt8a, Fzd2, Thsd7a, Hsdl1, Vcf1, Gpr20, G2e3, Mmut, Syt6, Pfkfb2, Ptgdr, Kalrn, Stk32b, Tnks2, Kcnj3, Itgbl1, Klf4, Ppp4r3b, Cdc42bpa, Gzf1, Tafa3, Creg2, Sec22c,
Rala, Cnot6, Sel1l, SNHG28, St8sia3, Ank1, Ccbe1, Aven, Vwa8, Mapda, Inpp4b, Dpy19l1, Dhdds, Traf7, Gucy2c, Aldh1a3, Lztfl1, Zic4, Kncn, Dnajc18, Phf6, Ca8, Acap2, Usp25, Rad23b,
Bpnt2, Pgap6, Cd47, Capstert, Slc48a1, Dnajc6, Fam131b, Gprc5a, Lratd2, Zfp639, Acsm3, Col24a1, Rnls, Fgd6, Nsun7, Gls, Matn1, Tcf4, Ttpa, Zc3hav1l, Maob, Fam171a1, Mvb12b, Endod1, Fryl,
Dnajb3, Ect2l, Rab6a, Acer3, Dsel, Ice1, Nipa1, Marchf1, Meioc, Grik3, C18ORF54, Ptprg, Zbtb49, C2cd2, Ncald, Stx6, Tlcd5, Serbp1, Vps53, Csrnp3, Kctd16, Arsb, Gnat1, Dusp3, Perp,
Fgfbp3, C6ORF222, Elp2, Smad5, Sash1, Klf12, Zmym5, Hycc2, Yaf2, Strap, Serpine1, Syt9, Phf20, Bnc2, Ppp6c, Fbxl3, C4ORF26, GPR89B, Creb1, Mrps9, Myt1l, Ldlrad4, Mcmbp, PRR23C, Lztr1,
Nrip1, Slc44a1, Zfp148, Mtap, Paqr3, Zfp521, Arfgef2, Cnbp, Tnfrsf19, Impa1, Mtarc1, Zfr, Cpsf6, Hs6st2, Ccn3, Rsl24d1, Ube2d3, Inip, Csnk1g3, Mcf2l, CXORF38, Ets1, Magi3, Wnt4, Cyb5r1,
Fn3krp, Wwc2, Sema6a, Tcn2, Add3, Sfmbt1, Pigz, Fnbp4, Pclaf, Zbtb10, Wdhd1, Leprot, Gjb4, Tmem37, Ank, Shc3, Tbl1xr1, Kif3a, Tmem14c, Gpc6, Saxo6, Bmf, Gne, Gxylt1, Treml4,
Msantd4, Gen1, Cnot7, Gabrb3, Ube2n, Gal3st4, Ccdc184, Zmym3, Wdfy3, Tdo2, Pnrc1, Sec14l3, Tnr, Abce1, Slc10a7, Oxr1, Adam12, Reps2, Gria2, Azi2, Gap43, Ell2, Itpr2, Zdhhc20, Rimklb,
Pdpn, Neu1, C15ORF38-AP3S2, Chd7, Atp2b4, Ssh2, Mcu, Pkia, Neil3, Dbf4, Ywhaq, Krtap8-1, Cltc, Cul4b, Smim3, Picalm, Tchp, Naaladl2, Apaf1, Edil3, Ovol2, Srsf10, Arhgap28, Rag2, Twsg1,
Shank2, Lin9, Kcnj2, Pax6, Cep128, Rpgr, Tle4, Sele, Fbln5, Camsap2, Slc30a7, Lmln, Lhfpl2, Pappa, Cpeb4, CYP3A4, Lrch1, Pcdh15, Cbx3, Pgam5, Arhgap29, Tmem154, Bmi1, Ccdc50, Spcs1,
Cbr4, Wdr37, Synm, Zbtb38, C17ORF78, Ptpn11, St18, Tm7sf3, Hivep1, Vps9d1, Ltb4r1, Arhgap35, Sox17, Errfi1, Magea3, Mxd3, Strn, Tbc1d24, Nampt, Rbm12b1, Serpinb13, Bcl2l11, Dctn5, Mgat4a, Alkbh5,
H3f3b, Zc3h7b, Dyrk2, Rlim, Kansl1l, Cdyl, Samd4b, Igf1r, Dtwd1, Zfp655, Pcsk7, Plg, Ankrd13a, Cdc42ep3, Scg2, Lpp, Mycn, Lrrfip1, Psme3ip1, L2hgdh, Brwd1, Fubp3, Arrdc4, Igsf3, Ksr2,
Fam180a, Pde11a, Dok6, Csrnp2, Wipf1, Rnf115, Vav2, Col11a1, Eda, Rasgrp1, Prkab2, Dclk1, Jade1, Parva, Sugt1, Rell1, Pals1, Scamp1, Pid1, Gca, Rrm2b, Kash5, Lipe, Tnpo1, Fnbp1l,
Ube2w, Atg2b, Suz12, Abcc5, ZNF420, Kcnh8, Elk3, Acly, Zxdc, Btf3l4, C18ORF63, Adamts17, Mageb6-ps, Ints6, Pabpc5, Lyrm4, Pi15, Tafa2, Syngr1, Ccnjl, Cdk6, Apold1, Zswim5, Gja3, Fastkd1, Leprotl1,
Elovl4, Cmtm6, Rbpms, Bach2, Frs2, Stat3, Atxn7l1, Btrc, Samd4, Purg, Kank4, Kdm7a, Mtf1, Ppargc1b, Tktl1, Clrn1, Dnaja4, Lad1, Manea, Cdh3, Ccdc82, Stk26, Llph, KIAA0754, Lifr,
Slc25a46, Ust, Psip1, Zfp91, Mxi1, Gpam, Patl2, Chic1, Fam114a2, Cadps2, Tor1aip2, Txndc5, Tnrc6a, Pip4k2a, Ap4e1, Cd109, Dhtkd1, Tbl1x, Atp6v1g2, C16ORF45, Cplx4, Dusp4, Rexo4, Cdh12, Septin8,
Mtpn, Akap7, B3glct, C21ORF62, Sbspon, Rbms3, Aff4, Ccl1, Dph6, Dlgap2, C20ORF96, Epb41l2, Slc4a1, Pik3ca, Sypl1, Shox2, Ankrd44, Dgkd, Dnah5, Crppa, Ankib1, Smoc2, Mark1, Grin2a, Lpcat2,
Gramd1c, Ythdf3, Phc3, B3galnt2, Rhobtb3, Hnrnpdl, Slc18a1, Sh3bp5, Ankrd23, Dusp14, Glp1r, Nebl, Marcks, ZNF154, Pdlim5, Dnajc19, Mob1b, Cacng4, Ddx3x, Prtg, Lrat, Btbd18, Ski, Vma21, Irs1,
Vhl, Trmt10a, Klhl42, Tmem135, Papolg, Snx11, Ndufc2, Trim34a, Kctd8, Ankrd52, Mettl25, Lrch2, Rbm5, Ube2d4, Ss18, Mro, Rngtt, Opa1, Insr, Gsg1l, Scara5, Tbc1d9, Rab8b, Ing1, Zfp12,
Smyd1, Usp28, Pbx1, Usp42, Ccl7, Osbpl6, Rab18, Gatad2b, Smtnl2, Ddx19a, Syncrip, Homer1, Lyst, Tmem127, Rabl3, Nfat5, Lrp12, Mcc, Map3k7, Rnf40, Antxr2, Tceal8, Zfp445, Ptgfr, Smad4,
Thap11, N4bp2, Ankrd49, Cfap97, Dcaf12l1, Icmt, Fam217a, Fbxo45, Rab27b, Iyd, Tecpr2, Phf14, Vps13c, Map1b, Erich1, Fev, Rps6ka3, Dbx2, Dmxl2, Cdh8, Ywhag, Rad21, Uba6, Dlgap4, Carhsp1,
Helz, Hapln1, Icosl, Abhd4, Agfg1, Tbr1, KIAA0040, Sorcs1, Map6, Kdm6b, Ppm1e, Septin10, Pdp2, Plcb4, Tardbp, Kcne2, TP63, Ccnd2, Slc9a6, Zfp512, Pcid2, Foxe1, Ffar2, Cdr2l, Pakap,
Sim2, Pcdh11x, Stx17, Fscb, Klf13, Zfp518a, Megf10, Fam91a1, Neto2, Rc3h1, Dr1, Mdga2, Cplx2, C16ORF70, Pdk3, Itpk1, Gria4, Ikbip, Kcna1, Kpna4, Rabgef1, Ywhah, Zdhhc3, Myot, Ikzf4,
Vps39, Scamp4, Eml6, Mbtps2, Npy2r, Egr1, Tbc1d8b, Smc1a, Snx29, Tnip3, Rbm12, Tshz2, Casd1, Pin4, Zfp14, Nfix, Ckap4, Tmem151a, Dmtf1, Lum, Pcdh7, Vezf1, Ptprc, Il1rap, Mal2,
Ciao2a, Oard1, Usp31, Serpinb9, Nme9, Fam234b, Ubac1, Nxph3, Slc35b4, Ctdspl2, Azin1, G3bp2, Map4k3, Sec24a, Bcap31, Osbpl8, Mrps23, Ctnnb1, Knstrn, Plekha6, Isoc1, Gal, Hs2st1, Nrg3, Ctbs,
Sez6, Fhad1, Alg6, Tox, Pdcl3, Slc24a5, Katnbl1, Ddx46, Afap1l2, Xrn1, Pik3ap1, Slc7a2, Mtmr9, Tbc1d12, Cnksr3, Sox5, Rps6kb1, Adh7, Pex3, Lypla1, Serpinb8, Spcs2, Smarce1, Rmdn1, Cxcr2,
Xkr5, Nus1, Acsl4, Map3k2, SLCO1A2, BAGE2, Gabpa, Fndc3b, Polr3h, Bcar3, Arl13a, Otulin, Ctnnbip1, Cep44, Ids, Senp6, Tnik, Arhgap12, Cdk19, Spr, Ube2ql1, Cacnb4, Ap3s2, Eif3j1, Onecut2,
Nufip2, Stxbp3, Cyb5r4, Exph5, Cldn23, Vegfb, Aasdhppt, Celf1, TPD52L3, C11ORF58, Afap1, Qki, Hephl1, Bfar, Rfc1, Creb5, Ddx17, Shtn1, Gabra4, Egr3, Lrif1, Slc5a12, Slc9a4, Spry3, Gpc3,
Cnr1, Csnk2a1, Tesmin, B3galt2, Slc25a36, Ptbp3, Ptprd, Lepr, Psme4, Pafah1b2, Fcrla, Nrg1, Eif1, Ampd2, Slmap, Rab20, Bcas1, Rab33b, Tet2, Adgrg2, Nek7, Rab43, Pja2, Fam168b, Mzt1,
Eif5a2, Hhla1, Cebpa, Mef2c, Sema5a, Cyp7b1, Pnma5, Cachd1, Eps8, Unc80, Ccdc141, Sfrp1, Kcnab1, Polr1f, Ubash3b, Siva1, Naa16, Csde1, Slc5a3, Ablim1, Zic5, Inhbb, Peli2, Mmp13, Zic3,
Grm7, Fam135a, Macf1, Trank1, Foxp2, Aebp2, Gpr180, Tram1, Btg1, Tbc1d15, Rnase6, Wdr44, Rab27a, Gtf2h5, Fut9, Rgs20, ZNF398, Cystm1, Pcdhb14, ZNF236, SLC35E2B, Sgms1, Asb9, Cntnap2, Osbpl7,
Crb2, Hycc1, Six5, Xirp1, Zc3h6, Pgr, Ranbp9, Cep170, Fhl2, Gnl1, Trim35, Eid2, Klhl21, Myh15, Ncbp1, Mylk3, Entrep2, Ikzf2, Kifc2, Vsig10, Pgm3, FAM133A, Clcn4, CCL18, Fam169a,
Npas2, Alox12, Pabpc4l, C21ORF91, Rtf1, Cyb561d1, Stn1, Cyp39a1, Spred2, Wdr36, Gsdme, Spata6, Mrpl42, C12ORF76, Pik3c2a, Klk7, Tnrc6b, BOD1L1, Ddx59, Ptbp2, Rpp30, Dand5, Nrarp, Pth2r, Chn2,
Tcf7l2, Emb, Skap2, Srek1ip1, Yes1, Mysm1, Kctd12, Nr2f2, Trpa1, Phkb, Ahi1, Gpr171, Fmn1, Ermap, Alg10, Taf1, Abca1, Elovl7, Slc30a4, Galnt7, Trak1, Nedd9, Cnot6l, Limch1, Ptpn21,
Plxna2, Sh3pxd2a, Fam222b, Unkl, C11ORF87, Arhgef9, Fan1, Nrsn1, Tmem218, Tmprss11b, Pgm2l1, Cntn3, Vegfd, Gabrb2, Rho, Tlcd4, Frk, Tiam1, Tgfb2, Fgd4, Cyp4v3, Myocd, Trim27, C3CER1, Nlrp3,
C1ORF27, ZNF275, Elavl2, Lix1, Sox9, Dcx, Trim32, Rtkn2, Htr7, Cnst, Cacybp, Dcun1d4, Eif4e, Mtf2, Dip2a, Gipc2, Smarca5, Zdhhc21, Kctd21, Klhl28, KIAA0825, Wdr72, Ptgr3, Fndc9, Ing3,
C5ORF63, Stk35, Mlh3, Dmrt3, Six3, Cldn2, Serac1, Bcl2, BAGE3, C14ORF28, Neurod6, Srsf7, Unc5c, Sox11, Ralgps2, Trim2, Slc9a2, Prpf4, Rcan2, Ttll2, Bbs12, Epg5, Mecom, Tmem222, Grk3,
Actc1, Vps13a, Samd5, Arhgap26, Atm, S100a6, Ap2b1, Cdon, Thap2, Phactr2, Mmp16, Uba5, Celf5, Dgkb, Ublcp1, Slc18a2, Kif20b, Iqch, Dpysl3, Bhlhb9, Runx2, Trim67, Caln1, Fam47e, Or51e1,
Trps1, Pank3, Dcp1a, Arrdc3, Cyria, Clasp2, Snap29, Htr1d, Taf4b, Nf1, Bmper, Eya4, Mrgprx2, Zfp473, Mat2b, Phf20l1, Tef, Lax1, Parpbp, Sell, Fam124a, Parp16, Fut4, MAGEA12, Ccdc18,
Satb1, Mib1, Tctn3, ZNF572, Cyyr1, Ndfip1, Rbm28, Kcnc1, Osbp2, Mynn, Kdr, Popdc1, Samd12, Cecr2, Gpd2, C1ORF21, Tmem26, Rtn4, Lcor, Zfp711, Naa50, Atp8a1, Ndufa1, Zcchc2, Gabarapl1,
Tyw5, Gpr19, Efcab14, Itga4, Tm4sf4, Bcr, Vamp2, Sdc2, Hepacam2, Rap2c, Nol4, Tlnrd1, Rps17, Mettl8, Trmt9b, Sh3tc2, Dnajc13, Snx16, Dmbt1, Crp, Efr3a, Rab3a, Pla2g4e, Steap2, Gm13377, Itgav,
Chm, Pan3, Zc3h12c, Prr14l, Gab1, Slc12a5, Vcpkmt, Arhgap6, Met, Xpnpep3, TRIM6-TRIM34, Tgfbr2, ANGPTL5, Hnrnpul2, Kcna4, Secisbp2l, Cmklr1, R3hdml, Best3, Klf3, Pcmtd1, Lamc3, Ptgis, Mxd4, Synj2bp,
Ddx52, Cd2ap, Arhgef6, Usp37, Pclo, Kcnq3, Ifne, Kirrel3, Kcnma1, Antxr1, Bbs7, Zranb1, Akap11, Abca5, Cast, Pter, Afdn, Drp2, Mex3c, Snx13, Pum2, Ep300, Gdi2, CTAGE1, Vdr,
Cog3, Chst11, Tmigd1, Neb, Epb41l4b, Rnf185, Wdr83os, Col4a4, Golga1, Uxs1, Clip1, Fbxl20, Mtss1, Triqk, Srrm1, Tmem208, Fshb, Slc7a11, Map3k4, Adipor2, C3ORF33, St8sia4, Synj2, TTC30A, Rspo2,
Cep104, Rictor, Maf, Atp6ap1, Cd40lg, Gapvd1, Nudt12, Fam185a, Cemip2, Irf2bpl, Rsbn1, Cacna1e, Trp53inp1, Mcl1, Pds5b, Mlana, Mnx1, Flrt2, Sorbs1, Papola, Zscan29, Gabre, Vcl, Psat1, Slc12a6,
Podxl, Slc26a3, Syt4, Sec31a, Nsd2, Ireb2, Nap1l5, Miga1, Angpt1, Dusp6, Amdhd1, Foxp1, Spryd7, CYP3A5, Acbd7, Zfp106, F8, Fmo2, Tpd52l2, Rhoh, Snw1, Pdss2, Ptpn18, Zc4h2, Tppp,
Mapre1, Hps5, Cdca2, Cox7a2l, Kcnmb2, Stc1, Sar1b, Lrp11, Sgpp1, Tmem245, Rmp64, Impg2, Chordc1, BAGE5, Hsp90ab1, Mtmr12, Rbsn, Odf2l, Cdc50b, Tmem41b, Tfdp2, Srcin1, St6gal2, Sox6, Cldn12,
Ptpn4, Cmtm4, Pdcd6ip, Ibtk, Rassf2, Pafah1b1, C16ORF52, Slc5a7, Tbce, Ccnj, Klhl7, Ptgfrn, Poc1b, Elf5, Aak1, Kif1b, Fxr1, Slc39a6, Pgap1, Spred1, Slc46a1, Gfra1, Cfl2, Lin7c, Cyp24a1,
Sp7, Fam3c, Map3k3, Jdp2, Cdc14a, Smap1, C4ORF45, Gpd1l, Ppp1r3d, Pde7b, Gnb4, Kat7, Pea15a, Rgl1, Adgrl4, Mal, Gdap1, Mr1, Cpeb3, Adcy1, Ube3c, Amfr, Wdr33, Ankrd12, Entpd1,
Mtmr4, Slc16a14, Thap1, Serpinh1, Myct1, Jmy, Pde10a, Lpin2, Zfp367, Pcsk2, Chtf8, Sprr3, Ntrk3, Rnf125, Dis3, Rgmb, Fastkd2, Nudt6, Fam149a, Ubl3, Cyp20a1, Nt5c2, Clasrp, Gpatch8, Ubxn7,
Slc26a2, Rorc, Fundc1, Cep68, Spin4, Bivm, Tmod2, Ankra2, Vtcn1, Slc13a1, Rnf13, Bhlhe41, Stt3a, Dcaf7, Agtr2, Mpped2, Pgpep1l, Rnf141, Crebbp, Zbtb44, Prrx1, Ppat, Hnrnpc, Slc4a10, Map3k7cl,
Map4k5, Gpatch2l, Zfp451, Iqsec3, Zfp82, Slc7a6, Frmpd4, Srrm4, BAGE4, Sestd1, Aass, Dido1, Cry2, Gmfb, Syt13, Scn3a, Hnf4g, COMMD3-BMI1, Fam133b, Hspa13, Snrpb, Zfp354c, Csdc2, Hacl1, Ccnt2,
Zfp62, Srd5a3, Ypel5, Upf3b, Ube2d2a, Lasp1, Ophn1, Zdbf2, Ano2, SPATA8, Cd9, Cpeb2, Cul5, Fam76a, Tnrc6c, Sh2d4b, Mtrr, Clns1a, Spata33, Gask1b, Ascc3, Mafg, Susd2, Dusp8, Vangl1,
Sox7, Vma22, Tmem33, Pou2f1, Dhx36, Pdp1, Pcdh19, ZNF248, Brd3, Lamc2, Slc39a10, Dcaf17, Glo1, Ccl2, Cdc25a, Gins3, Gdap2, Hs3st2, Slc35e2, St8sia1, Kif26a, Cnnm4, LINC00598, Bcl11a, Atat1,
Mrpl12, C16ORF54, Socs5, Gmpr2, Cfap206, Dtna, Npm1, Amot, Alg13, Clpb, Lrba, Dguok, Prdx4, Spcs3, Arhgap19, Ptpn14, Ebf2, Kmt2c, Ccdc71l, Bach1, Nedd1, Gpi1, Qrich1, Csgalnact2, Sgk2,
Arhgap20, Kras, Chl1, Cybb, Otud6b, MFSD4B, Dsg1a, Setbp1, Yap1, Alx4, Cntn2, Tcaf1, Cdk13, Cdh10, Casp3, Erbb4, Rnf138, Ranbp6, Nsun6, Osbpl1a, Mboat1, Zfp704, Gfap, Megf9, Me1, Tcf12,
Pde4dip, Haus6, Rnf170, Fignl2, Ano3, Lrrc58, Zhx1, Tmem182, Rsrc2, Nfatc4, Rab11a, Lancl1, Slc4a7, Mycl, Lrp8, Flrt3, Rmnd5a, Lrp1b, Slc39a14, Prrg4, Bicral, Lmx1b, Tmf1, Tpbg, Acot12,
Ptpre, Shroom2, Tex19.1, Ccdc126, Tmem64, Acvr1c, Nell2, Syt16, Khdrbs3, Lmo7, Ccnl2, Paip2b, B3gnt2, Atxn10, Pdzd4, Tox3, Tmem184a, ZSCAN31, Akap14, Snrnp48, Ccdc25, Trmt1l, Zfp652, Zfp654, Zic1,
Epha3, Tspan2, Zfp185, Vps54, Ndufaf5, Smad1, Cog5, Sync, Ano10, Lcorl, Medag, Zdhhc22, Dnal1, Sik1, Xiap, Ubn2, Fxn, Foxn2, Pigc, Hcn1, Sntb2, Ago4, Tmem106b, CYP3A7, C9ORF40,
Spats2, Prkacb, Kat6b, Lamp2, Prc1, Dixdc1, Csgalnact1, Prpf40a, Cdc25b, Snx18, Prlr, Tnfsf13b

Gene list: mmu-miR-669a-3-3p
